Organism: Homo sapiens
Source: Alliance of Genome Resources disease annotations
Evidence codes: IAGP association of genotype and phenotype

Associated genes (1):
- PPP2R5D (protein phosphatase 2 regulatory subunit B'delta): implicated, IAGP

Disease: autosomal dominant intellectual developmental disorder 35
An autosomal dominant intellectual developmental disorder that has material basis in an autosomal dominant mutation of the PPP2R5D gene on chromosome 6p21.1.
Identifier: DOID:0070065
Synonyms: autosomal dominant mental retardation 35; autosomal dominant non-syndromic intellectual disability 35; HJS1; Houge-Janssens syndrome 1; INTELLECTUAL DISABILITY-MACROCEPHALY-HYPOTONIA-BEHAVIORAL ABNORMALITIES SYNDROME; MRD35
Parent terms: is a autosomal dominant intellectual developmental disorder; is a Houge-Janssens Syndrome
